# phosphate ion transmembrane transport

Organism: Xenopus laevis
Source: Gene Ontology annotations
Aspect: biological process
Evidence codes: IEA electronic annotation; ISS sequence or structural similarity

The process in which a phosphate is transported across a membrane.

Genes annotated directly (3):
- ankh.S (ANKH inorganic pyrophosphate transport regulator S homeolog): acts upstream of or within, IEA
- slc37a2.L (solute carrier family 37 (glucose-6-phosphate transporter), member 2 L homeolog): acts upstream of or within, ISS
- xpr1.L (xenotropic and polytropic retrovirus receptor 1 L homeolog): acts upstream of or within, ISS

Further genes annotated to more specific terms (2):
slc25a3.L, slc25a3.S

Identifier: GO:0035435
Synonyms: phosphate ion membrane transport
Parent terms: is a phosphate ion transport; is a transmembrane transport
Child terms with annotated genes: mitochondrial phosphate ion transmembrane transport (2)
